Organism: Homo sapiens
Source: Enrichr library GTEx Aging Signatures 2021
Set type: genes differentially expressed between older and younger samples
Resource: https://gtexportal.org/

Up-regulated or higher (250):
ABCB5, ADGRF1, AFM, AGAP1-IT1, AGXT, AKAP19, AKR1B15, ALDOB, ALPI, ANGPTL5, ANO3, APCS, APOA1, APOA2, APOA4, APOA5, APOC3, APOD, APOH, AREG, ATF3, BECN2, C11orf86, C1orf105, C8B,
C8orf34, CADM2, CALB2, CASC9, CCN1, CCN2, CD300LD-AS1, CDKN2B, CLDN14, CLDN8, CNGA3, COBL, CPN2, CPNE6, CPO, CRISP3, CRP, CTNNA1-AS1, CTNNA2, CYP2C58P, CYP3A4, CYP4A11, CYP4A22, CYP4B1, DAB1,
DANT2, DCX, DMRT2, DUSP21, ECI2-DT, ECRG4, EGFR-AS1, ELAVL2, ENPP3, EPHA5, EYA4, F2, FADS6, FAM131C, FAM170A, FAM95B1, FAM9B, FER1L6-AS1, FGB, FGFR3P4, FGG, FOS, G6PC1, GABRG2, GAP43,
GDF15, GPR12, GUCA2B, GXYLT1P4, HADHAP1, HBA1, HBA2, HBB, HBD, HMGB1P43, HNF4A-AS1, HNRNPA1P33, HOXB13, HRG, HSPA1B, IGSF23, ITGBL1, KLKP1, KNG1, KRT8P36, KRTAP4-1, LCN15, LGALS9B, LHFPL4, LINC00319,
LINC00365, LINC00479, LINC00488, LINC00670, LINC00705, LINC01010, LINC01088, LINC01133, LINC01564, LINC01606, LINC01687, LINC01844, LINC01864, LINC01931, LINC01954, LINC01987, LINC02023, LINC02490, LINC02677, LINC02901, LMO3, LOC100129878, LOC100131635, LOC100286922, LOC100289350,
LOC100419851, LOC101927026, LOC101927136, LOC101928251, LOC101928596, LOC105372412, LOC105374338, LOC105375431, LOC442497, LPA, LRAT, LRP1B, LRRTM4, MAGI1-IT1, MANCR, MAP3K20-AS1, MARK2P13, MAT1A, MGAT4C, MGC27382, MLIP, MMADHC-DT, MTHFD2P1, MTND1P23, MUC12,
MYBPC1, NAA11, NAT16, NDNF, NEFL, NEU4, NHLH2, NTS, OTX1, P3H2-AS1, PAH, PCARE, PCK1, PDE3A, PDE9A, PDX1, PIGZ, PIK3C2G, PIRT, PITX2, PLAC9P1, PLG, PNLIPRP3, PPIAP38, PSMB3P1,
PTCHD4, PURPL, RBP2, REN, REP15, RGS2, RHAG, RN7SKP127, RN7SKP30, RN7SL263P, RN7SL364P, RN7SL541P, RN7SL665P, RN7SL786P, RNF148, RNF152, RNY1P16, RPL13AP12, RPL23AP66, RPL3P13, RPL7AP47, RPL7P16, RPS14P1, RPS15AP36, RPS2P30,
SCGN, SCNN1G, SEZ6, SH3GL3, SHISA6, SHOX2, SLC18A3, SLC2A2, SLC5A7, SLC6A15, SLC6A2, SLCO1B3, SMIM2, SMLR1, SPHKAP, SPMIP5, SPRR2F, ST8SIA3, STARD13-AS, STC1, SULT1A2, SULT2A1, SYCE3, TAS2R38, TBX18,
TBX18-AS1, TCIM, TFAP2A, TFCP2L1, TGFBR3L, THNSL2, TLX2, TMEFF2, TMEM246-AS1, TTC3-AS1, TTR, UBE2QL1, UGT2B4, USH1G, USP2, VIP, VNN1, WDR49, WNT11, ZG16, ZIC1, ZIC4, ZNF728, ZP2, ZPLD2P

Down-regulated or lower (250):
ALPK2, RNVU1-15, LAIR2, TNFSF11, FCRLA, UICLM, P2RY13, LINC01281, CD5, CYP24A1, LAMP3, PAX5, GJA3, C16orf54, ITGB2-AS1, CHI3L2, LINC01891, ICOS, TNFRSF13C, RPL6P4, DNAH8, CROCC2, ITGB7, RIMBP3, CD52,
TKTL2, CPA5, LY86, TSPAN32, SLC5A10, CR2, CR1, ACER1, CXCR5, CLLU1-AS1, CD5L, CXCL5, BTLA, LILRA4, H1-5, UPK3A, TCL1B, SNX20, GATD3, KLHL14, CD19, GRAP, TNFRSF9, GPR18, SAILR,
LINC02365, HLA-DQA2, SHISAL2A, HLA-DOB, LINC02532, BTN1A1, IL17C, ERMN, CCL19, CD22, CD180, CD1A, PLA2G2D, TMEM272, CD3D, MMP1, CLEC4M, PRAMENP, UBD, LOC100419170, LINC02422, LINC00402, CAMP, LINC01259, FCER2,
MMP9, WFDC21P, P2RY10, VSIG1, RLN1, KRT18P39, SEMA7A, TRAF3IP3, CTLA4, CDH3, LOC100128310, NPHS1, IL22RA2, LINC02273, KIR3DL1, TBC1D10C, SPIC, CETP, LPGAT1-AS1, ITGAD, LOC107986115, IL21-AS1, ATOSBP1, GZMM, CD79B,
PCDH11X, KCNS1, NLRP4, SELE, IL4I1, RPL21P49, SELL, GGNBP1, KLHDC7B, LINC02325, CSAG3, KEL, HLA-DQB2, LINC01163, CCR8, LINC02324, ZBTB32, IL21R, MMP13, FCRL4, GOLGA6B, LIMD2, CD37, MACC1-AS1, WNT7A,
FCRL1, GJB4, CARD11, CHRM3-AS2, STRA6, SIT1, IL40, LINC00861, FCMR, ATP6V0D2, MMP12, LARGE2, S1PR4, RPL34P17, SIAH3, LOC101929698, CCL20, SIRPG-AS1, EDAR, CCR9, FCRL2, CNR2, DPPA4, ANKRD30BL, LEF1-AS1,
MAJIN, BPIFB4, LTB, LINC01215, C11orf21, KRT73-AS1, MIR3142HG, EGOT, TMEM163, TTC24, PIK3CD-AS1, NCR3, CCL17, CD72, XCR1, TCL1A, RN7SL842P, LTA, TIFAB, CORO1A, TTC9-DT, LGSN, NETO1, SLC12A3, HPCAL4,
TREML2, TLR10, CHIT1, ZNF80, LCK, CD83, ICAM3, BLK, GTSF1L, CLEC17A, FOXI1, TIMD4, CD6, DOK7, LOC100420096, KCNH4, SIRPG, P2RY8, DNASE1L3, HLA-DPB2, SSTR3, FDCSP, PWP2, CD1C, TREML1,
SERPINA9, FCRL3, NIBAN3, CCR4, COL2A1, PARP11-AS1, ANKRD55, TTC16, C12orf42, RASGRF1, CXCL13, BPIFA2, LINC00494, BANK1, NPPC, CCL18, MIR4432HG, CSAG1, RPL7P51, CCL22, RIPOR2, LEF1, LNROP, NAPSB, CD3G,
IL17REL, CD28, GAPT, TIGIT, RPL9P33, RAET1K, GPR25, IL24, PARP15, LCN8, PLD4, TNF, MDS2, SLC5A5, DRGX, MS4A1, GOT2P3, CCR6, NT5DC4, CCR7, CCL25, FOXP3, RPL31P11, ENTHD1, CD79A

Set: GTEx SmallIntestine 20-29 vs 60-69
